Organism: Candidozyma auris
Source: Gene Ontology annotations
Aspect: cellular component
Evidence codes: IEA electronic annotation

Genes annotated directly (1):
- B9J08_001082: located in, IEA

GO term: mating projection membrane
The portion of the plasma membrane surrounding a mating projection, the projection formed by unicellular fungi in response to mating pheromone.
Identifier: GO:0070250
Parent terms: is a cell projection membrane; part of mating projection
